Organism: Homo sapiens
Source: Harmonizome dataset Reactome Pathways 2024
Set type: pathway
Association: protein-pathway associations from curated pathways
Measurement: association by literature curation

Genes (9):
- IRS1 (insulin receptor substrate 1)
- IRS2 (insulin receptor substrate 2)
- NGF (nerve growth factor)
- NTRK1 (neurotrophic receptor tyrosine kinase 1)
- PIK3CA (phosphatidylinositol-4,5-bisphosphate 3-kinase catalytic subunit alpha)
- PIK3CB (phosphatidylinositol-4,5-bisphosphate 3-kinase catalytic subunit beta)
- PIK3R1 (phosphoinositide-3-kinase regulatory subunit 1)
- PIK3R2 (phosphoinositide-3-kinase regulatory subunit 2)
- RHOA (ras homolog family member A)

Gene list: PI3K/AKT activation
Link: https://reactome.org/PathwayBrowser/#/R-HSA-198203
